Relations of Saccharomyces cerevisiae COX4 in curated interaction databases, through Pathway Commons

COX4 interacts with AAC1 (BioGRID) [PMID 23864706]; COQ2 (BioGRID) [PMID 23864706]; COQ9 (BioGRID) [PMID 28539364]; COX11 (BioGRID) [PMID 23864706]; COX14 (IntAct/BioGRID) [PMID 17882259, 20807763]; COX15 (BioGRID) [PMID 23864706]; COX16 (BioGRID) [PMID 23864706]; COX5A (IntAct/BioGRID) [PMID 16554755, 23864706, 27083394]; COX5B (BioGRID) [PMID 23864706, 27083394]; COX8 (BioGRID) [PMID 23864706]; CYC1 (BioGRID) [PMID 23864706]; IDH2 (BioGRID) [PMID 23864706]; MIC10 (BioGRID) [PMID 23864706]; MRPS12 (BioGRID) [PMID 23864706]; MSS51 (BioGRID) [PMID 20807763]; NAB2 (BioGRID) [PMID 19840948]; NDE1 (BioGRID) [PMID 23864706]; NFS1 (BioGRID) [PMID 23864706]; ODC1 (BioGRID) [PMID 23864706]; ODC2 (BioGRID) [PMID 23864706]; PAM16 (BioGRID) [PMID 23864706]; PET100 (BioGRID) [PMID 23864706]; SCO1 (BioGRID) [PMID 23864706]; SSH1 (BioGRID) [PMID 23864706].